Organism: Rattus norvegicus
Source: Rat Genome Database disease ontology annotations
Evidence codes: IDA direct assay; IEP expression pattern

Genes annotated directly (1):
- Plat (plasminogen activator, tissue type): IEP PMID:25676919 | treatment, IDA PMID:25325345

Disease: Acute Traumatic Coagulopathy
A disorder characterized by procoagulant substances entering the general circulation causing a systemic thrombotic process. The activation of the clotting mechanism arises from physical trauma.
Identifier: DOID:9002314
Synonyms: ACOTS; acute coagulopathy of trauma-shock; ATC; Coagulopathy of trauma; COT; trauma-induced coagulopathy
Parent terms: is a disseminated intravascular coagulation
